Organism: Drosophila melanogaster
Source: FlyEnrichr library GO Biological Process GeneRIF
Set type: genes linked to the term through PubMed papers that mention both

Genes (10):
fng sxc rt nac Dg N tw O-fut1 45938 Efr

Set: protein O-linked glycosylation (GO:0006493)
